Compounds and their targets, Probes & Drugs
Organism: Homo sapiens
Each line gives the genes, then the name.

VHL (cellular pActivity 6.14); BRD4 (cellular pActivity 7.47) -> PD155888
VHL (cellular pActivity 6.21); BRD4 (cellular pActivity 7.22) -> PD155890
VHL (cellular pActivity 6.21); BRD4 (cellular pActivity 8.37) -> GNE-987
VHL (cellular pActivity 6.24); BRD4 (cellular pActivity 7.92) -> PD155882
VHL (cellular pActivity 6.28); BRD4 (cellular pActivity 7.46) -> PD155886
VHL (cellular pActivity 6.3); PTK2 (cellular pActivity 7.9) -> PD172966
VHL (cellular pActivity 6.33); BRD4 (cellular pActivity 7.62) -> PD155876
VHL (cellular pActivity 6.42); BRD4 (cellular pActivity 8.8) -> PD155620
VHL (cellular pActivity 6.5); PTK2 (cellular pActivity 8.05) -> PD172962
VHL (cellular pActivity 6.51) -> MZ3
VHL (cellular pActivity 6.64); BRD4 (cellular pActivity 8.77) -> PD155614
VHL (cellular pActivity 6.66) -> PD215561
VHL (cellular pActivity 6.72); BRD4 (cellular pActivity 7.24) -> AT1
VHL (cellular pActivity 6.85); WDR5 (cellular pActivity 7.88) -> MS67
VHL (cellular pActivity 7.57); EGFR (cellular pActivity 6.7) -> PD215979
VIF (biochemical pActivity 5.22; cellular pActivity 5.28) -> RN-18
VIK1 (cross-linking agent; covalent) -> PD193284
VIM-1 (biochemical pActivity 5.5) -> GI-514969
VIP (biochemical pActivity 9.05); ADCYAP1 (biochemical pActivity 9.52) -> PD079020
VIPR1 (agonist; biochemical pActivity 6.65); VIPR2 (agonist; biochemical pActivity 8.5) -> helodermin
VIPR1 (antagonist; biochemical pActivity 8.35); VIPR2 (antagonist; biochemical pActivity 5.6); ADCYAP1R1 (antagonist; biochemical pActivity 4.5) -> PG 97-269
VIPR1 (biochemical pActivity 9.92; cellular pActivity 10.33); ADCYAP1R1 (cellular pActivity 8.64); VIPR2 (cellular pActivity 10.1) -> Aviptadil
VIPR1 (cellular pActivity 4.92) -> PD241707
VIPR1 (cellular pActivity 5.04) -> PD216759
VIPR1 (cellular pActivity 5.8) -> PD234045
VIPR1 (cellular pActivity 6.32) -> PD241317
VIPR1 (cellular pActivity 6.33) -> WAY-298044
VIPR1 (cellular pActivity 6.39) -> WAY-347350
VIPR1 (cellular pActivity 6.54) -> WAY-118264
VIPR2 (agonist; biochemical pActivity 9.2); ADCYAP1R1 (agonist; biochemical pActivity 5.0); VIPR1 (agonist; biochemical pActivity 6.05) -> [125I]BAY 55-9837
VIPR2 (cellular pActivity 8.4) -> Ac-HSDAVFTDQYTRLRKQVAAKKYLQSIKQKRYC
VKORC1 (inhibitor; drug target) -> TECARFARIN
VNN1 (biochemical pActivity 7.42) -> Vanin-1-IN-3
VNN1 (biochemical pActivity 7.92) -> PFI-653
VNN1 (inhibitor; biochemical pActivity 10.0) -> example 25 [WO2018228934]
VNN1 (inhibitor; biochemical pActivity 8.62) -> larubrilstat
VNN1 (inhibitor; covalent; biochemical pActivity 6.11) -> RR6
VPS4B (biochemical pActivity 6.15); VCP (biochemical pActivity 5.14) -> MSC1094308
VPS4B (inhibitor; covalent) -> PD194653
VRK1 (biochemical pActivity 6.95); VRK2 (biochemical pActivity 6.71) -> PD128878
